Organism: Homo sapiens
Source: Orphanet rare diseases and associated genes

Associated genes (1):
- ASPA (aspartoacylase): disease-causing germline mutation(s) (loss of function), PMID:20301412 PMID:21625469

Disease: Severe Canavan disease
Severe Canavan disease (CD) is a rapidly progressing neurodegenerative disorder characterized by leukodystrophy with macrocephaly, severe developmental delay and hypotonia.
Identifier: ORPHA:314911
Parent terms: is a Canavan disease
